# choline O-acetyltransferase activity

Organism: Rattus norvegicus
Source: Gene Ontology annotations
Aspect: molecular function
Evidence codes: IBA biological aspect of ancestor; IDA direct assay; IEA electronic annotation; ISO sequence orthology

Catalysis of the reaction: acetyl-CoA + choline = acetylcholine + CoA.

Genes annotated directly (1):
- Chat (choline O-acetyltransferase): enables, IDA PMID:126256; IDA PMID:334962; IDA PMID:4008917; IDA PMID:6619842; 4 more

Identifier: GO:0004102
Parent terms: is a O-acetyltransferase activity
